Transcription factor: PHF21A (PHD finger protein 21A)
Species: Homo sapiens
Database: ChEA3 tissue library, lymphatic
Content: genes co-expressed with the factor in samples of this tissue

Co-expressed genes (300):
GS1-124K5.12, RNF111, KIF3A, ZSCAN22, PIGHP1, RASGRP4, TMEM213, ASB18, SSH2, AREL1, ZC3HAV1, TMEM169, CBL, SLC36A4, RIT1, FFAR2, ZNF716, CYP4F22, MTRNR2L13, HERPUD2, DOCK8-AS1, C1orf167, NIFKP4, MTF1, MSS51,
LMOD3, HRH4, PGPEP1L, ZNF296, CAMK1D, NICN1, ERVFRD-3, MCEMP1, RHOG, RP11-290L1.4, CDC42SE2, GIMAP2, CCDC74BP1, RPL5P4, LIPN, ADGRE4P, IL10RB, G6PC2, VN1R2, SYN3, GPR157, GPR141, ZNF652, ELP4, RPL7P32,
ERN2, RLIMP2, PLEKHA3P1, MRPL37P1, SMYD4, KRT8P48, ATP8A2P2, AC005488.11, TPMTP1, AGBL3, BRD7P4, RAB1C, MTND5P24, WIZP1, TAGLN2P1, RP11-39C10.1, TCEA1P4, RNASEL, SOS2, KMT2E, XXBAC-BPG541D20.6, HNRNPA3P4, RP11-488C13.1, CTR9, AAK1,
MXRA5Y, AGO4, XXBAC-BCX360G3.2, XXBAC-BPG554J19.2, RP11-104G3.7, LATS1, TBX6, SYS1-DBNDD2, C1orf52, PLPPR3, RP11-438L7.3, ZNF197, RP4-778K6.1, FOXK1, RP11-648O15.1, NPM1P33, CYSLTR2, AC007229.3, RP11-514O12.4, IGLV1-36, KLF12, SIX3, MTCO1P2, PSTK, MAST3,
MPP4, AC006014.8, SMIM1, CCDC27, PRSS27, ANKRD34A, AC069368.3, NPAT, PIKFYVE, BAZ2A, ZNF280C, ARHGEF39, TMEM170B, CDSN, ANKRD44, CH17-64J14.4, RP11-175P13.3, TBXAS1, RFX7, KLHL2P1, SEMA4D, TSGA10, PAG1, DOK7, TMEM164,
RP11-453N18.1, REM2, EFCAB3, PPP1R14D, KREMEN1, GALNT17, PAPOLG, ZNF445, LLNLF-173C4.1, PIAS1, AURKC, ABC13-47656900H15.1, BRWD3, TREM1, TAB2, MYCBPAP, UBXN2B, TESMIN, LIPT1, RP11-177C12.1, NFAM1, DORIP1, WIPF2, CTD-2006C1.13, ZNF430,
MIEF2, RP11-124D2.7, ZNF106, CNOT4, WDR37, NUS1P1, RP11-212P7.1, BIRC3, FAM117B, NIF3L1, EFL1P1, MAML2, NRF1, SCLT1, KAT6A, HELQ, CNR2, PPOX, RFFL, OR2AH1P, EXD1, SLC26A8, OR7D2, RP11-68L18.2, MDGA1,
DNAH7, SBNO1, BORCS5, CDKN2AIP, GPR183, H3P6, WASF2, PHACTR1, P4HTM, ST8SIA4, RP11-719C20.1, MED12, RP11-30P21.2, PMS2P7, TRBJ2-3, RP11-366N18.5, AP000350.8, RP11-37O16.8, SPINT5P, USP17L19, RP11-380N8.6, MFAP1, RP11-321E2.11, SFTPA3P, GAPVD1,
RP3-495O10.1, RP11-419C5.3, RP11-43A1.1, RP11-1292F20.1, RP11-466P24.5, ARNT, COL9A1, SIPA1L1, RP11-74M13.3, DNM3, AC006445.1, RP11-111A24.1, MRPS36P3, GU182338.2, RP5-1114G22.1, RP11-61G24.1, RP11-591L14.2, RP4-800O15.3, DNAJC19P4, EMSY, AC005777.3, RP11-289E15.1, RPRD2, LSM6P2, AL133475.1,
AC063979.1, ZYXP1, RP11-550A9.1, AC006328.9, RP11-489M13.2, PIGPP4, RP11-289I10.3, TUBBP11, RP4-775C13.2, MAVS, XXBAC-BPG118E17.10, TRIM60P11Y, RP11-782E2.2, AC009491.1, MTND6P1, RP11-666A1.7, RP11-147B8.2, RP11-703P11.1, MTND1P31, RP11-5P18.11, RP11-10A14.8, RP11-552J9.13, AC011233.2, CTA-369K23.1, HSFY6P,
MTCO2P7, MTND1P29, RP11-284H12.1, RP11-488I4.2, RP11-510D21.2, RP11-774G5.1, RP3-388N15.2, SNRPFP3, USP9YP19, ST20, RP11-1072C15.7, AC099799.1, PROSER1, RP11-292K15.1, AP000445.2, RP11-1072N2.4, TOMM22P3, OR5BN2P, JARID2, IGLVV-66, OR4K4P, RP11-390C19.1, OR6C72P, OR6C73P, RP5-837O21.8,
RP11-313I2.6, RP11-379I19.2, CTB-147N14.7, RP11-536C10.9, IGHVIII-82, RPL35AP4, IGLVIV-53, MARK2P14, XXYAC-YR12DB5.1, RP5-905H7.4, RP11-137F15.1, RP11-415H23.4, RP11-557B9.1, RP11-241N4.2, RP11-1J4.1, OR13Z1P, SRIP2, AC137675.1, CLPTM1LP1, DASS-23B5.2, HCG19P, OR4R2P, YWHAEP2, HMGN1P34, RP11-213N20.1
